microRNA set: Highly expressed in Valve interstitial cell
Species: Rattus norvegicus
Database: miEAA, Cellular miRNAome Highly expressed mature

microRNAs (9):
rno-miR-99b-5p, rno-miR-27a-3p, rno-miR-22-3p, rno-miR-146a-5p, rno-miR-21-5p, rno-miR-127-3p, rno-miR-100-5p, rno-miR-125b-5p, rno-let-7c-5p
